# hepatocyte differentiation

Organism: Danio rerio
Source: FishEnrichr library Phenotype GeneRIF
Set type: genes linked to the term through PubMed papers that mention both

Genes (16):
- zfyve9a (zinc finger, FYVE domain containing 9a)
- met (MET proto-oncogene, receptor tyrosine kinase)
- leg1.1 (liver-enriched gene 1, tandem duplicate 1)
- hnf1ba (HNF1 homeobox Ba)
- cnr1 (cannabinoid receptor 1)
- nr5a2 (nuclear receptor subfamily 5, group A, member 2)
- tbx2b (T-box transcription factor 2b)
- wnt2bb (wingless-type MMTV integration site family, member 2Bb)
- tp53 (tumor protein p53)
- mir122 (microRNA 122)
- epas1b (endothelial PAS domain protein 1b)
- cnr2 (cannabinoid receptor 2)
- id2a (inhibitor of DNA binding 2a)
- dre-mir-9-1 (microRNA 9-1)
- vegfaa (vascular endothelial growth factor Aa)
- klf8 (KLF transcription factor 8)
